GO term: hydroxyacylglutathione hydrolase activity
Species: Caenorhabditis elegans
Database: Gene Ontology annotations
Description: Catalysis of the reaction: an S-(2-hydroxyacyl)glutathione + H2O = a 2-hydroxy carboxylate + glutathione + H+.
Identifier: GO:0004416
Parent terms: is a thiolester hydrolase activity
Aspect: molecular function
Evidence codes: IBA biological aspect of ancestor; IEA electronic annotation

Genes annotated directly (1):
- Y17G7B.3 (hydroxyacylglutathione hydrolase): enables, IEA; IBA
